Organism: Homo sapiens
Source: miEAA, GO Annotations indirect mature

microRNAs (164):
hsa-miR-6895-3p, hsa-miR-887-5p, hsa-miR-4421, hsa-miR-5582-3p, hsa-miR-3190-5p, hsa-miR-548ae-3p, hsa-miR-3689a-3p, hsa-miR-126-5p, hsa-miR-4478, hsa-miR-4468, hsa-miR-548o-3p, hsa-miR-1827, hsa-miR-6760-3p, hsa-miR-149-3p, hsa-miR-3924, hsa-miR-1233-3p, hsa-miR-377-5p, hsa-miR-1225-3p, hsa-miR-141-5p, hsa-miR-544b, hsa-miR-616-5p, hsa-miR-4778-3p, hsa-miR-383-3p, hsa-miR-6516-5p, hsa-miR-30c-1-3p,
hsa-miR-6838-5p, hsa-miR-3678-3p, hsa-miR-6740-3p, hsa-miR-373-5p, hsa-miR-6134, hsa-miR-500a-3p, hsa-miR-1247-3p, hsa-miR-1273h-5p, hsa-miR-6818-3p, hsa-miR-4649-3p, hsa-miR-339-5p, hsa-miR-31-3p, hsa-miR-548s, hsa-miR-548x-3p, hsa-miR-7160-5p, hsa-miR-3613-3p, hsa-miR-541-3p, hsa-miR-4728-5p, hsa-miR-34c-3p, hsa-miR-371b-5p, hsa-miR-3929, hsa-miR-6500-3p, hsa-miR-3913-5p, hsa-miR-548ah-3p, hsa-miR-10b-5p,
hsa-miR-4262, hsa-miR-6751-3p, hsa-miR-4756-3p, hsa-miR-940, hsa-miR-1256, hsa-miR-340-5p, hsa-miR-181b-5p, hsa-miR-6086, hsa-miR-505-5p, hsa-miR-6849-3p, hsa-miR-1199-5p, hsa-miR-6880-5p, hsa-miR-4722-5p, hsa-miR-6780a-5p, hsa-miR-4768-3p, hsa-miR-34b-3p, hsa-miR-4433a-3p, hsa-miR-4659a-3p, hsa-miR-3182, hsa-miR-133a-3p, hsa-miR-3617-3p, hsa-miR-186-5p, hsa-miR-124-3p, hsa-miR-555, hsa-miR-3689b-3p,
hsa-miR-125b-5p, hsa-miR-4698, hsa-miR-548j-3p, hsa-miR-3689d, hsa-miR-6883-5p, hsa-miR-6884-5p, hsa-miR-223-3p, hsa-miR-6513-5p, hsa-miR-129-5p, hsa-miR-548am-3p, hsa-miR-1-3p, hsa-miR-3622a-3p, hsa-miR-5587-5p, hsa-miR-16-5p, hsa-miR-4693-3p, hsa-miR-493-5p, hsa-miR-888-5p, hsa-miR-1228-5p, hsa-miR-5699-3p, hsa-miR-183-3p, hsa-miR-450a-1-3p, hsa-miR-6765-3p, hsa-miR-3614-5p, hsa-miR-1292-3p, hsa-miR-6502-3p,
hsa-miR-3926, hsa-miR-15b-5p, hsa-miR-665, hsa-miR-6851-5p, hsa-miR-7162-3p, hsa-miR-6799-5p, hsa-miR-7847-3p, hsa-miR-7977, hsa-miR-133b, hsa-miR-4659b-3p, hsa-miR-8064, hsa-miR-485-5p, hsa-miR-500b-3p, hsa-miR-15a-5p, hsa-miR-9-5p, hsa-miR-432-5p, hsa-miR-7152-5p, hsa-miR-3912-5p, hsa-miR-1323, hsa-miR-424-5p, hsa-miR-593-3p, hsa-miR-3622b-3p, hsa-miR-4452, hsa-miR-615-3p, hsa-let-7b-5p,
hsa-miR-5586-3p, hsa-miR-6785-5p, hsa-miR-591, hsa-miR-3065-3p, hsa-miR-455-3p, hsa-miR-484, hsa-miR-6779-5p, hsa-miR-6732-3p, hsa-miR-4795-3p, hsa-miR-7106-5p, hsa-miR-195-5p, hsa-miR-6788-5p, hsa-miR-6893-5p, hsa-miR-3662, hsa-miR-181d-5p, hsa-miR-181c-5p, hsa-miR-3606-5p, hsa-miR-3689c, hsa-miR-30c-2-3p, hsa-miR-6748-3p, hsa-miR-4684-5p, hsa-miR-3122, hsa-miR-26b-5p, hsa-miR-548aj-3p, hsa-miR-548aq-3p,
hsa-miR-181a-5p, hsa-miR-7850-5p, hsa-miR-654-5p, hsa-miR-6808-5p, hsa-miR-497-5p, hsa-miR-4303, hsa-miR-4697-3p, hsa-miR-3646, hsa-miR-6499-3p, hsa-miR-10a-5p, hsa-miR-16-1-3p, hsa-miR-30b-3p, hsa-miR-2467-3p, hsa-miR-7854-3p

microRNA set: multivesicular body-lysosome fusion (GO:0061763)
